# ZNF213 (zinc finger protein 213)

Organism: Homo sapiens
Source: ChEA3 tissue library, muscle
Content: genes co-expressed with the factor in samples of this tissue

Co-expressed genes (300):
RPTOR, OBSCN, ASPSCR1, ATG2A, FAM193A, RYR1, SPTBN4, CASTOR2, ZNF142, TACC2, AGPAT3, ZNF592, GTF2IRD1, ZXDC, PNPLA7, INTS1, UNKL, ITIH6, PPP6R2, TRAPPC12, TNRC6C, NFIC, ZBTB47, RP11-368J22.2, MYH14,
FBXO31, BRF1, EPN1, PKD1, FLRT1, PRR12, FLII, MAST2, UBOX5, RERE, MLXIP, DGKZ, SCN4A, TRAPPC9, PLEKHM2, EXD3, STAG3, AF121897.4, ZNF423, SHANK3, ZC3H4, SLC27A1, RNASE10, CECR2, KMT2D,
MYO18B, NCOR2, MYO18A, FHIP1A, MAVS, TOM1, ULK1, POLM, SPEG, PCNT, MAP4, SPTB, PKD1P6, MAU2, LRRC30, ZNF335, CAND2, STYXL2, TBC1D17, SOX13, TRPV1, NPLOC4, RGS9BP, ADCY2, RXRA,
ZBTB16, RANBP10, EEPD1, CREBBP, TFEB, C10orf71, INSR, UBAP1L, APBA3, TSC2, FCSK, PACS2, EPS15L1, USP19, BICRA, WNK2, SRCAP, MKNK2, MED25, SYMPK, TSNARE1, FLYWCH1, CYP2D6, CAMTA2, ABLIM2,
RILPL1, CAMK2B, KIF1C, EEF2K, TMPRSS5, RNPEPL1, TJAP1, CLUH, KLHL33, PKD1L1, KIAA1217, TMEM94, NRAP, MGRN1, ARHGEF10L, MEF2D, SEPTIN1, ZHX2, ANXA11, DAPK2, FYCO1, CACNA1S, PER1, H6PD, RPAP1,
HMCN2, KDM2A, GBF1, ZNF366, MN1, KLHL30, PHF2, NOS1, WHAMM, NT5C1A, PCIF1, KANSL3, SPATA31G1, TOB2, NPRL3, UBE3B, DENND1A, MTMR3, KLHL21, INTS11, STIMATE-MUSTN1, ATP2B2, ASB16, IGHMBP2, MAP2K3,
RNF123, NFIX, PKD1P1, DYSF, PRPF40B, SCRIB, KLF4P1, ALPK3, SETBP1, OTUD7B, UBXN11, RP11-680G24.4, PTPN23, CELSR2, PACSIN3, CC2D1B, PLCD3, ASB18, STIM1, RASA4, POU6F1, MAPT, SNX15, SPDYE10, ATP2A1,
RGMA, FOXK1, PER2, HERC2, DIP2C, MLLT6, DPP9, KLHL26, CLTCL1, DOP1B, DTX2, ZFYVE26, NEB, TMEM8B, KRT17P8, RNF103-CHMP3, LARGE1, ZZEF1, SVIL2P, EIF4G1, MYBPC2, NOTCH4, SMARCA2, TPPP, WDTC1,
COL4A3, JAKMIP3, SBF1, CEP104, ZNRF1, MIB2, STAT5B, SEMA4D, CDK5RAP2, CXCR6, CCDC9, NFATC1, TTLL11, SYNPO, KCNJ11, HDAC4, POLL, BRD1, MAP7D1, CEP85, BAG3, ZC3H3, ELL, ABCF3, ZFPM2,
ANKMY1, GTF2IRD2B, GGA1, MYPN, AHDC1, SVIL, CNNM3, CTBP1, RASA4B, RNF31, DLGAP4, AMDHD1, PHRF1, STAG3L3, CLEC16A, CASTOR3P, ACAP1, UBE4B, VPS4A, FAM53B, SLC9A8, TMCC1, BRD4, FBXO42, STARD3,
ALDH1L1, FBXW5, GCN1, SLC25A45, MAP3K14, PER3, NEURL1, GRIP2, CLCN1, THAP4, LARP4B, POLR3E, MLYCD, ACACB, LIMCH1, CAMSAP1, MYOM2, THRA, RP11-291L22.9, GPATCH8, STAG3L5P, PLEKHN1, TAS1R3, IKBKB, RNF214,
PGPEP1, DAB2IP, DENND2C, BCL6, CH17-472G23.4, MAF, RAD23A, MCOLN1, SMYD4, FEM1A, TXNRD2, POLRMT, ARRDC2, RP11-235E17.2, CMYA5, NUTM2G, TBC1D10B, ITGAD, RAPGEF3, ECHDC2, ASB10, RP11-958N24.1, EHBP1L1, FOXJ2, CES3
